Disease: Coarse Tremor
Species: Homo sapiens
Database: DisGeNET, all sources
UMLS: C0234374
Class: Sign or Symptom

Score 0.3 or more (9):
ACHE, ADORA2A, ADRB2, ATP7A, CHRM4, CYP2D6, HTR1A, SCN8A, TRH
